Chromosome Z
Gallus gallus, miEAA, miRBase Chromosomes precursor

microRNAs (48):
gga-mir-23b, gga-mir-6613, gga-mir-27b, gga-mir-6669, gga-mir-7-1, gga-mir-1452, gga-mir-7439, gga-mir-1594, gga-mir-7481, gga-mir-31, gga-mir-1456, gga-mir-449a, gga-mir-7437, gga-mir-122-1, gga-mir-449c, gga-mir-1631, gga-mir-7438, gga-mir-9-2, gga-mir-7479-3, gga-mir-2131, gga-mir-12295, gga-mir-7482-1, gga-mir-7479-1, gga-mir-6565, gga-mir-7483,
gga-mir-6649, gga-mir-7440, gga-mir-6651, gga-mir-1583, gga-mir-1584, gga-mir-1459, gga-mir-1556, gga-mir-101-1, gga-mir-7479-2, gga-mir-7482-4, gga-mir-1779, gga-mir-12294, gga-mir-24, gga-mir-449b, gga-mir-9b-2, gga-mir-2954, gga-mir-1416, gga-mir-1756a, gga-mir-204-1, gga-mir-7482-3, gga-mir-7482-2, gga-mir-7482-5, gga-mir-449d
